Organism: Mus musculus
Source: singleCellBase
Tissue: Pancreas

Markers, PMID 30737258 (1):
Sox17

Cell type: Extrahepaticbile ductal cells, Pancreas
Papers: Defining multistep cell fate decision pathways during pancreatic development at single-cell resolution
